Gene list: ptpra
Organism: Homo sapiens
Source: Harmonizome dataset GeneRIF Biological Term Annotations
Set type: biological term
Association: gene-biological term associations from literature-supported statements describing functions of genes
Measurement: association by literature curation
protein tyrosine phosphatase, receptor type, A. The protein encoded by this gene is a member of the protein tyrosine phosphatase (PTP) family. PTPs are known to be signaling molecules that regulate a variety of cellular processes including cell growth, differentiation, mitotic cycle, and oncogenic transformation. This PTP contains an extracellular domain, a single transmembrane segment and two tandem intracytoplasmic catalytic domains, and thus represents a receptor-type PTP. This PTP has been shown to dephosphorylate and activate Src family tyrosine kinases, and is implicated in the regulation of integrin signaling, cell adhesion and proliferation. Three alternatively spliced variants of this gene, which encode two distinct isoforms, have been reported. [provided by RefSeq, Jul 2008] (NCBI Entrez Gene Database, 5786)

Genes (2):
PTPRA, PTPRZ1
